Organism: Gallus gallus
Source: Gene Ontology annotations
Aspect: molecular function
Evidence codes: IEA electronic annotation

Genes annotated directly (1):
- HMGCR (3-hydroxy-3-methylglutaryl-CoA reductase): enables, IEA

GO term: hydroxymethylglutaryl-CoA reductase (NADPH) activity
Catalysis of the reaction: (R)-mevalonate + CoA + 2 NADP+ = (S)-3-hydroxy-3-methylglutaryl-CoA + 2 H+ + 2 NADPH.
Identifier: GO:0004420
Parent terms: is a oxidoreductase activity, acting on the CH-OH group of donors, NAD or NADP as acceptor
